# interleukin-8 receptor binding

Organism: Bos taurus
Source: Gene Ontology annotations
Aspect: molecular function
Evidence codes: IEA electronic annotation; ISS sequence or structural similarity

Binding to an interleukin-8 receptor.

Genes annotated directly (1):
- CXCL8 (C-X-C motif chemokine ligand 8): enables, ISS; IEA

Identifier: GO:0005153
Parent terms: is a CXCR chemokine receptor binding
